Organism: Homo sapiens
Source: miEAA, miRPathDB Reactome mature

microRNAs (7):
- hsa-miR-1268a
- hsa-miR-324-3p
- hsa-miR-331-3p
- hsa-miR-585-3p
- hsa-miR-6505-5p
- hsa-miR-6786-3p
- hsa-miR-6816-3p

microRNA set: Integration of energy metabolism
